Organism: Gallus gallus
Source: miEAA, miRBase Seed family mature

microRNAs (1):
gga-miR-12258-3p

microRNA set: GAGGAGG
